PMC8039192 F3
Homo sapiens, Enrichr library PFOCR Pathways 2023

Study: PMC8039192
Set type: genes read from a pathway figure of a published paper
Resource: https://pfocr.wikipathways.org/

Genes (9):
- MST1 (macrophage stimulating 1)
- SAV1 (salvador family WW domain containing protein 1)
- AMOT (angiomotin)
- YAP1 (Yes1 associated transcriptional regulator)
- LATS1 (large tumor suppressor kinase 1)
- FRMD6 (FERM domain containing 6)
- TAFAZZIN (tafazzin, phospholipid-lysophospholipid transacylase)
- LATS2 (large tumor suppressor kinase 2)
- EZH2 (enhancer of zeste 2 polycomb repressive complex 2 subunit)
